Organism: Homo sapiens
Source: Harmonizome dataset Pathway Commons Protein-Protein Interactions
Set type: interacting protein
Association: protein-protein associations from low-throughput or high-throughput protein-protein interaction data
Measurement: association by data aggregation

Genes (997):
DSP, STK33, RPS16, H1-2, SAMHD1, RPS7, IGHG2, FLNB, IQGAP1, IKBKE, KRT1, PSMD1, DNAJC7, RPL26L1, STIP1, CCT8, WDR62, IRGQ, ENO1, SLK, QARS, PKN1, GMDS, RUVBL1, SRRT,
DDX17, RPL23, RPL3, KRT7, SFN, RPL27, RRP1, SMURF2, GNB2, RPL17, IARS1, ACTB, DST, ANXA1, YWHAQ, SPR, TUBB1, CBS, DHX8, H2BC13, HNRNPUL2, SEC61A1, BCL2L2-PABPN1, IQCB1, ATP5F1A,
KHSRP, KRT6A, KPNA2, TFRC, PRPH, GOLGA2, MYBBP1A, SSB, RBM34, TBC1D2B, PFN2, HNRNPH1, RNPS1, DNAAF4, EFTUD2, SNRNP70, HNRNPK, SIK2, TSR2, EIF3A, AURKA, LIN7A, RPSA, HSPE1, NAP1L1,
NUCLEOLIN, HSPA8, LGALS7B, SNRPC, TNK1, PSMD2, TIMM50, DDX1, EIF4A1, ACTL6A, PSMC6, MRE11, LSM2, NCOA5, RPS3, EIF5A2, RPS6KA3, FLG2, RPL11, DLD, RFC2, RAB39A, DYNC1I2, DGAT2L7P, KRT16,
SNRPA, EIF3I, TPR, MSH6, S100A8, ILF2, TUT4, MAT2A, KRT10, P4HB, SFPQ, NQO2, CUL4B, YBX1, NME1, GABARAP, HYOU1, KYAT3, AHCY, KRT15, EEF1B2, MYO1B, ATG3, HEBP1, GAK,
HNRNPA3, RPL18A, HSPA9, MRPS14, KRT33B, PRKCA, TBK1, COPB2, SRP9, NIP7, ALB, VDAC2, CPAP, MELK, GPI, WDR45B, HNRNPA1, KRT2, HSP90AB2P, HNRNPR, KRT77, NPM1, CKB, TRIM21, PPP2R2B,
POLR2E, CAPZB, RBM3, RPS9, RPL21, EIF3E, AIMP1, NUMA1, MAP7D1, EIF6, ATG4A, SRSF9, MRPS11, HSPA4, MARK1, ATP1A1, ZC3H4, SGPL1, PRPF8, CDC37, RPS20, TMC1, COPS5, PGAM2, CDSN,
RACK1, SNRPB2, SEC23A, SDHB, ATP5F1C, HNRNPH3, SLC25A3, DNAJB2, LRPPRC, RPS18, TUBB3, HSPA1L, TNK2, KDELR2, PWP1, GRWD1, HSDL2, AIMP2, DDR1, PRKCD, DNAJB6, RPL6, RPS17, RPL28, ULK3,
FOXRED2, PRKAR2A, GAR1, DKC1, PCBP2, PDXK, TNPO1, HAT1, RPL18, ANAPC1, THOC2, PRDX6, RPN2, TUBA3C, RPL14, YBX3, SSR4, EEA1, ZNF326, DARS1, SYK, TECR, PSMA7, HNRNPF, GM2A,
PDCD6, GGH, RPL10, TAF15, XRCC5, ALDH2, RPS14, TMEM160, CLIC1, BUB3, BCKDHA, KRT76, XRCC6, RBMX, RCN2, NBR1, SNRNP40, RSL1D1, HSD17B4, UBA52, CYP2C8, VAPA, DOK1, ACTA2, PSME3,
GUCY2F, MAP1S, MOV10, DLST, RPL35A, SERPINB13, KARS1, SYNCRIP, MPP2, HNRNPM, KRT8, FBL, ATP5PO, PRDX2, UNC80, XRN2, RPL7L1, EIF2AK2, FER, IGF2BP2, MTREX, TCF3, ERRFI1, FTSJ3, KRT14,
RDX, FNIP1, SAFB2, PSMC2, PACS1, CPSF6, PIP, CAMKK2, H1-10, PRKCZ, HUWE1, RPL8, HNRNPU, RARS1, SHMT1, KRT4, ACSL3, EIF3C, PSMC1, MAP1LC3A, ALDH9A1, TP53BP1, EIF5A, TEFM, YWHAG,
ANKFY1, SDHA, PDIA3, PPP1CC, RPS25, DSG1, HNRNPDL, LANCL1, PCBD1, HPRT1, DDX27, CIZ1, STK10, ATAD3A, OAT, UBD, PSMD3, PRKAB2, TUBB2A, COXFA4, KTN1, SLC16A1, PPP2R1A, TEX10, RPS6KA1,
RPLP0, RNMT, SMC2, HNRNPCL1, CALCOCO2, SLC25A6, IQGAP2, FLNC, ATG16L1, AURKB, GAPDH, AGL, H1-1, NUP214, GRB2, HNRNPH2, VSIG8, ZCCHC8, TRIM41, SUB1, MET, RAB11FIP5, GANAB, COPB1, CANX,
DHX15, ATP1A2, GLA, SNRPD1, PPP2CA, CAD, FTO, HSP90AA2P, RCC2, DDX5, DHCR7, PLS3, ACTN1, PKM, NOM1, KEAP1, VTN, MAP1A, HP1BP3, RASSF1, RBM15B, DSC1, SRSF4, NAP1L4, FASN,
MYCBP2, KRT6C, IGF2BP1, CBR3, ATP2A3, GEMIN5, KRT13, PRPF38B, WDFY3, YWHAZ, HADHB, CAMK2G, STRBP, EEF1D, TNRC6B, WDR48, PLEC, PFN1, PPP2CB, CCT7, GPC6, NOC3L, BRIX1, ERH, MARS1,
SQSTM1, RPL38, BEND5, GTF3C3, RTCB, TGM3, ANXA7, IPO5, PPA1, KRT73, G3BP2, GCN1, PPP4R4, PSMB1, PDPK1, PURA, HNRNPD, MAPK8, SRSF5, KRT82, PSMC5, PSMA6, RAD50, RCN1, CYP4Z2P,
HSPA4L, ENO2, PRDX3, FAM91A1, TNFAIP2, IGHM, LRRC15, SPTBN1, KRT85, EEF1A2, TCP1, RPS23, NCOA7, RBBP4, KRT3, KRT71, SRPX, RAE1, GFAP, RPL7A, GLO1, MAPK14, RFC1, DSG4, SPTBN4,
EIF3F, STRAP, UBE2L3, PAIP2, SACK1H, DHX36, TRA2A, PEBP1, RPL10L, SNRPA1, PRKAB1, GYS1, C8orf33, SF3A1, MTHFD1, LUC7L2, SF3B3, PDHB, TANK, DDX21, F7, SNRPD2, BAG4, ACOT8, VIM,
KRT80, NAT10, SLC25A13, AIFM1, SMARCC1, RPS15A, SAFB, AP2A1, POFUT2, CCT3, ARG1, TSR1, SRSF1, PRH2, AAMP, KRT19, ZC3HAV1L, CCT5, PAICS, SRP14, PRMT1, ALYREF, CDC5L, AZGP1, CHD4,
CCT2, RBM4B, KRT31, SLIRP, AGO3, CAT, DAZAP1, TAGLN2, COL8A1, MVP, RPL22, KRT9, RPS27, PLOD3, G3BP1, KRT6B, CUL1, GRSF1, MTHFD1L, DNAJA2, PHB1, PKP1, RPLP2, PRMT5, YTHDF2,
TTBK2, WDR77, PSMB2, BCAP31, CDK4, PRPF6, RFC4, CSE1L, ATP5F1B, CLTC, NACA, PRKCI, AMPD1, RPS2, UBC, RPL13, LTV1, WBP2, GOLGB1, TXN, RPF2, CALML5, ALDH3A2, LGMN, NOP2,
KLHL12, RPS8, RPL4, TRIM28, CHTOP, KHDRBS1, CAND1, DYNLL1, PRRC2C, ATP5MG, QPCT, PDIA6, EXOSC2, RPS6KA6, ZNF510, EXOSC10, DHX9, PRKCSH, RPL31, TUBB4B, TIAL1, LARS1, RUVBL2, DCUN1D1, RPL7,
CNN3, HSPH1, MARK3, MARK4, RPS12, SNRNP27, SSR1, TOP1, DYNC1H1, DNAJB11, PSPC1, PIM1, FAU, DLAT, MAGEA11, SNRPD3, SDF4, CIRBP, RPL15, AGO1, NSMAF, HERC2, HSPB1, CTSD, HSD17B10,
EDEM1, DAP3, ACOX1, PGK1, SNRPE, RPS10, EXOSC4, ACADM, STK3, NUDT16L1, DPF2, KRT75, CTSA, SMC4, NUCB1, SERPINH1, EPDR1, SPTAN1, POF1B, ZNF638, RBBP6, DSC2, MGST1, HRNR, NEK9,
PDCD6IP, LDHA, PRDX4, GSK3B, CAMK2D, TRAP1, DNAJB8, TUBA1B, RPS11, CRKL, VCP, BMP2K, UTRN, HNRNPC, HNRNPL, DNAJA1, LARP1, SNRPB, TMEM33, DHX57, HNRNPA1L2, MCCC2, GPRC5A, PRKDC, PHGDH,
RANGAP1, TENM3, GPC4, ATP2A2, MAP3K11, HNRNPA0, LGALS3BP, TUBB, SRSF3, RANBP6, PCMT1, ACTN4, H2AZ2, PSMB5, FLNA, ATP6V1G2, ACAT1, APOBEC3B, MMP2, BCAS2, XPO1, DNAJB1, NEK1, CALU, MTAP,
RPS5, LRRC47, SIK3, PRPF39, GMPPA, ANXA4, GABARAPL2, MDH2, RAB33B, MATR3, ERBB2, MAP4, ANK2, SFTPC, DDX20, RPL30, IDS, DYNC1LI2, SLC3A2, COPA, RPS6, HDAC6, TGM1, RO60, COA6,
NEDD8, RRS1, ARF1, SEC23B, PCNA, RPS19, CCT6A, PABPC4, ATG4B, IRS4, XPNPEP3, GMPS, SF3B1, MAP1B, MCM5, LLGL1, PCBP1, TMED10, KRT17, SLC39A7, RBBP7, NUDT21, MRPS22, TPI1, HDAC1,
CTPS1, GTF2I, NUDT1, RPL36, H2BC21, POLR1A, CKAP4, HTATSF1, FOXK2, TUBA1C, RANBP2, U2AF2, THEM6, ACACA, TUBA4A, CUL2, RBM15, PKDREJ, TUFM, S100A14, IGKV1-5, GNB4, CPSF1, SMC1A, ATG7,
TIA1, GSK3A, U2AF1, SRSF2, SERPINB3, SMARCB1, RFC5, U2SURP, NUP88, CALR, CSNK2A1, HSPA5, RPL12, EGFR, RPL19, DDB1, MTPN, KRT18, EBNA1BP2, CUL5, EXOSC9, S100A9, RPL34, HNRNPA2B1, NFKB1,
CORO1C, PLOD1, SF3B2, CUL9, HADHA, CSNK2A2, FLCN, SNRNP200, MCM3, PSMA2, DYNC1LI1, TARDBP, RPS26, TF, RAB15, KRT5, PRPF4, DDX24, UPF1, RBM28, SEC24B, ANXA2, RPL37A, YAE1, UBASH3B,
DOK7, CUL3, SET, LETM2, RCBTB1, SLC25A5, PFKP, RPL24, DOCK7, EEF1A1, SERPINB12, EPPK1, THOC6, SRRM2, ILF3, RAB7A, RBM22, MAP1LC3B, SERPINB2, HSPA1B, SF3B4, RPL13A, NONO, AAK1, RPS3A,
PRKAA2, CARM1, SERPINB4, HSP90B1, HSPD1, TFG, PHB2, H1-0, PEF1, GNB1, APOB, RAB1A, YWHAE, PRKAG2, PRDX1, CLINT1, ALDH1B1, IQSEC1, RAB3GAP2, TSLIG3A, EWSR1, RBMXL2, EIF3B, RPLP1, ITGB4,
SRSF7, EXOSC1, NUP210, PKP2, ZNF207, F8, NXF1, SNRPF, FYCO1, CCT4, DDX41, PPP3CB, MYH9, GSTP1, PLRG1, CDK3, PTBP1, RTRAF, DCD, MARK2, RASSF5, TTN, DDOST, LYAR, NIPSNAP1,
WDR11, NEDD4, IGF2BP3, DUT, SRSF10, KBTBD6, H2AC4, ELAVL1, YTHDC2, KCNH2, AHSA1, CFL1, HLA-B, SMARCC2, SEC24C, PPIA, GNB3, SSBP1, PSMD12, GSN, EEF1G, H4C6, HSP90AA1, RPL23A, MYL6,
SRSF11, GART, FUS, CCNT1, AGRN, TBC1D15, SLC25A1, RPL10A, PRPF19, TRIM45, DHX30, CUL4A, RPS28, PKN2, CSTB, PYGL, PABPN1, KRT78, KRT24, VAPB, NKRF, HSPA7, SMARCA4, DENND3, SERBP1,
IPO7, PSMC4, MIF, SEC24A, S100A11, NIF3L1, HSP90AB1, CSTA, KRT27, C18orf32, RPS4X, RRBP1, RPS24, EIF3L, NIPSNAP2, RBM14, DDX3X, SNRPG, GABARAPL1, SUPT16H, SURF4, RPS6KA4, HNRNPAB, UBA5, RPN1,
WDR5, STBD1, AZI2, RPL5, PRKAA1, STK4, ACTBL2, PRKAG1, JUP, CLTCL1, EPRS1, FLG, EEF2, HACD3, YLPM1, AGO2, EXOSC3, ALDOC, TNIK, LMNA, RPS13, GTPBP4, PSMC3, PUF60, HSPA6,
NCBP1, AHNAK, KLB, KRT35, ECH1, PABPC1, NSUN2, IMPDH2, GYG1, YWHAB, GARS1, C1QBP, RBM39, RPTN, RBM12B, HNRNPUL1, EZR, S100A16, GNL3, POLR2A, TIMM21, FOXK1

Set: DNAJC10
DnaJ (Hsp40) homolog, subfamily C, member 10. This gene encodes an endoplasmic reticulum co-chaperone which is part of the endoplasmic reticulum-associated degradation complex involved in recognizing and degrading misfolded proteins. The encoded protein reduces incorrect disulfide bonds in misfolded glycoproteins. Alternatively spliced transcript variants encoding multiple isoforms have been observed for this gene. [provided by RefSeq, Oct 2012] (NCBI Entrez Gene Database, 54431)
Link: http://www.ncbi.nlm.nih.gov/gene/54431
